rubella
Homo sapiens, Harmonizome dataset DISEASES Text-mining Gene-Disease Association Evidence Scores

A viral infectious disease that results_in infection located_in skin, has_material_basis_in Rubella virus, which is transmitted_by droplet spread of oronasal secretions from the infected person through coughing and sneezing, and transmitted_by congenital method. The infection has_symptom rash on the face which spreads to the trunk and limbs, has_symptom fever, has_symptom lymphadenopathy, has_symptom joint pains, has_symptom headache, and has_symptom conjunctivitis. (Human Disease Ontology, DOID_8781)

Set type: disease
Association: gene-disease associations from automated text-mining of biomedical literature
Measurement: association by text-mining

Genes (149):
CD79A DPT IL10RB HLA-DRB5 BTN3A3 TRIM22 BTN3A2 CD4 DDX56 LCN8 MBP PGRMC1 ERVW-1 ZNF175 TRIM5 H1-1 DBT SCNN1D ADGRE3 BRD2 BLOC1S5 AURKA LEMD1 KPNA3 OAS3
IPO5 HLA-DRB1 SCD5 ALB MED15 RRM1 BTN2A1 HLA-A SNHG12 BLOC1S3 CSF2RB ST7 HLA-DQB3 RPS15 C9 LST1 TPP2 IMMP2L RIGI IL3RA PRNT LIG3 IFNAR2 UNK FBXO44
OR10K1 SIRPA ENSA SIK1 ACKR5 CD19 TRO FSTL1 PFAS CALR KMT2A HLA-C IL12RB2 EXTL3 HLA-DPB1 IL2RA DCSTAMP MIB2 CRP HAL IFNA21 NECTIN2 RARG HLA-DPA1 CD40LG
RARB IL18RAP IL18R1 ALYREF OXA1L CD209 SAA1 STIL GNPAT ZBTB48 GAD2 SLURP1 ACO1 FEV TOP2B DYNLRB1 EN2 AFP TCF3 THEM5 OAS1 PLCH2 MCL1 IL10RA HBE1
TADA1 PIK3C3 MOG IKBKG ADAR GCNT2 HLA-DRB4 FCGRT LXN MX2 CDK11A FBLIM1 DSC3 ISG20 MICB ASGR2 IMMT AGA IL12RB1 B3GAT1 ACOT7 HLA-DQA1 MS4A2 CD48 EFNB1
ALAS1 GJA4 ASGR1 PAX6 INS GET4 MED12 HSPA1B CD80 LARGE1 GJB2 IFNAR1 B2M APOLD1 DTNBP1 LTA HTR2A CSF2RA UNG TIE1 FICD DISC1 TNFRSF21 RDH11
